# PRKCB (protein kinase C beta)

Organism: Homo sapiens
Source: KEA3, PhosphoSitePlus 2021 library
Content: substrates from PhosphoSitePlus

Substrates (53):
AKT1, ANXA1, ANXA2, ATF2, C5AR1, CFLAR, CHAT, CLDN1, DAB2, EIF3A, EIF4G1, EIF6, EPB41, EPHA2, FCER1G, FUS, GHRL, GRN, GSK3A, GSK3B, H3C1, IBTK, ILF3, IRS1, ITGB2,
KCNC4, KIR3DL1, KLHL3, LMNB1, MAPT, MCU, MFN1, MSX2, MYH9, NCF1, NOX5, OCLN, ORAI1, PIK3CG, PPARA, PRKAA1, PRKCB, PTPN11, RAB11A, RPS6KB2, SHC1, STMN1, SYT6, TP73, TRPM8,
TRPV1, TRPV6, TYR
